MAP2K1 (Homo sapiens): relations recorded in MSigDB transcription factor motif sets

MAP2K1 has its expression controlled by CDX2; JUN; NFE2; NFE2L2; NKX2-1; SPI1; TCF3.